Organism: Bos taurus
Source: Gene Ontology annotations
Aspect: biological process
Evidence codes: IBA biological aspect of ancestor; IEA electronic annotation; ISS sequence or structural similarity

Genes annotated directly (1):
- TIGAR (TP53 induced glycolysis regulatory phosphatase): involved in, ISS; IBA; IEA

Further genes annotated to more specific terms (1):
ALDOB

GO term: regulation of pentose-phosphate shunt
Any process that modulates the frequency, rate or extent of the pentose-phosphate shunt, the process in which glucose is oxidized, coupled to NADPH synthesis.
Identifier: GO:0043456
Synonyms: regulation of pentose phosphate pathway; regulation of pentose phosphate shunt; regulation of pentose-phosphate pathway
Parent terms: is a regulation of generation of precursor metabolites and energy; is a regulation of carbohydrate catabolic process; is a regulation of NADP metabolic process
Regulates: regulates pentose-phosphate shunt
Child terms with annotated genes: negative regulation of pentose-phosphate shunt (1); positive regulation of pentose-phosphate shunt (1)
